GO term: detection of hypoxic conditions in blood by carotid body chemoreceptor signaling
Species: Macaca mulatta
Database: Gene Ontology annotations
Description: The process in which information about a lack of oxygen are received and are converted to a molecular signal by chemoreceptors in the carotid bodies.
Identifier: GO:0003029
Synonyms: detection of hypoxic conditions in blood by carotid body chemoreceptor signalling
Parent terms: is a detection of hypoxic conditions in blood by chemoreceptor signaling; part of regulation of systemic arterial blood pressure by carotid body chemoreceptor signaling
Aspect: biological process
Evidence codes: IEA electronic annotation

Genes annotated directly (1):
- KCNK3 (potassium two pore domain channel subfamily K member 3): involved in, IEA
